# aerobic respiration

Organism: Sus scrofa
Source: Gene Ontology annotations
Aspect: biological process
Evidence codes: IBA biological aspect of ancestor; IEA electronic annotation; ISS sequence or structural similarity

The enzymatic release of energy from inorganic and organic compounds (especially carbohydrates and fats) which requires oxygen as the terminal electron acceptor.

Genes annotated directly (6):
- MTFR2 (mitochondrial fission regulator 2): involved in, IBA; IEA
- MTFR1 (mitochondrial fission regulator 1): involved in, IBA; IEA
- COX1 (cytochrome c oxidase subunit I): involved in, IEA; IBA
- MTFR1L (mitochondrial fission regulator 1 like): involved in, IBA; IEA
- MDH2 (malate dehydrogenase 2): involved in, IEA; ISS
- ATP5F1D (ATP synthase F1 subunit delta): involved in, ISS

Genes annotated directly: involved in, IBA (4):
- ND4 (NADH dehydrogenase subunit 4)
- NDUFS7 (NADH:ubiquinone oxidoreductase core subunit S7)
- ND1 (NADH dehydrogenase subunit 1)
- SDHB (succinate dehydrogenase complex iron sulfur subunit B)

Genes annotated directly: involved in, IEA (7):
BLOC1S1, DLAT, MFN2, OXA1L, PDHX, SIRT3, UQCR10

Further genes annotated to more specific terms (139):
A0A286ZQJ2 A0A286ZVX2 A0A287A2B0 A0A287AX33 A0A287BMJ3 A0A287BN31 A0A287BND8 A0A287BQK5 A0A4X1TZ73 A0A5G2QZ38 A0A5G2RCF3 A0A8W4F6I5 A0A8W4F6P1 A0A8W4F7B9 A0A8W4F7P5 A0A8W4F9M6 A0A8W4FDZ8 A0A8W4FGL8 A0A8W4FJH2 A0A8W4FK40 A0A8W4FKW4 A0A8W4FN03 A0A8W4FNI8 A0A8W4FNT0 ACO2
ADPGK ALDOA ALDOB ALDOC ATP5F1B ATP5F1C ATP5ME ATP5PB ATP5PO ATP8 BPGM C15H2orf69 COX2 COX3 COX4I1 COX4I2 COX5A COX5B COX6A1 COX6A2 COX6C COX7A1 COX7A2L COX7B COX7B2
COX7C COX8A COX8B COX8C CS CYC1 CYCS CYTB DLD DLST ENO1 ENO2 ENO3 ENO4 F1RHI4 FH GAPDH GAPDHS GPI HK1 HK2 HK3 HKDC1 I3L7G3 I3LCB9
IDH1 IDH2 IDH3A IDH3B IDH3G K7GS22 KGD4 L2HGDH LOC100519295 LOC100522842 LOC100621347 MDH1 MDH1B MIMS2 ND2 ND3 ND4L ND5 ND6 NDUFA10 NDUFA11 NDUFA7 NDUFA8 NDUFB2 NDUFB6
NDUFB8 NDUFB9 NDUFC2 NDUFS1 NDUFS3 NDUFS6 NDUFV1 NDUFV2 NDUFV3 OGDH OGDHL PDHA1 PDHB PFKFB2 PFKL PFKM PFKP PGAM1 PGAM2 PGK1 PGK2 PKLR PKM SDHA SDHAF2
SDHC SDHD STOML2 SUCLA2 SUCLG1 SUCLG2 TPI1 UCP2 UQCC3 UQCR11 UQCRB UQCRFS1 UQCRH UQCRQ

Identifier: GO:0009060
Parent terms: is a cellular respiration
Child terms with annotated genes: pyruvate decarboxylation to acetyl-CoA (5); glycolytic process (28); tricarboxylic acid cycle (26); oxidative phosphorylation (95); aerobic electron transport chain (72)
